Disease: blindness
Species: Mus musculus
Database: Rat Genome Database disease ontology annotations
Description: An eye disease characterized by a lack or loss of vision.
Identifier: DOID:1432
Synonyms: acquired blindness; amauroses; amaurosis; complete blindness; hysterical blindness; legal blindness
Parent terms: is a eye disease; is a Vision Disorders
Child terms with annotated genes: Norrie disease (3); cortical blindness (1); color blindness (15); Amaurosis Fugax (3); Deaf-Blind Disorders (42); Webb-Dattani Syndrome (1); Hemianopsia (3)
Evidence codes: IAGP association of genotype and phenotype; IMP mutant phenotype; ISO sequence orthology

Genes annotated directly (32):
- Col2a1 (collagen, type II, alpha 1): ISO from ClinVar PMID:25741868
- Rtn4ip1 (reticulon 4 interacting protein 1): ISO from ClinVar PMID:25741868
- Slc7a14 (solute carrier family 7 (cationic amino acid transporter, y+ system), member 14): IAGP from MouseDO
- Zfp236 (zinc finger protein 236): ISO from ClinVar PMID:25741868
- Gria3 (glutamate receptor, ionotropic, AMPA3 (alpha 3)): ISO from ClinVar PMID:20716669
- Myo15a (myosin XVA): ISO PMID:21479269 | induces, ISO PMID:21479269
- Tubb2b (tubulin, beta 2B class IIB): ISO from ClinVar PMID:22591407
- Hexa (hexosaminidase A): ISO from ClinVar PMID:10083731
- Pmpca (peptidase (mitochondrial processing) alpha): ISO from ClinVar
- Nptn (neuroplastin): ISO from ClinVar PMID:25741868
- Col4a1 (collagen, type IV, alpha 1): ISO from ClinVar PMID:17078022
- Atic (5-aminoimidazole-4-carboxamide ribonucleotide formyltransferase/IMP cyclohydrolase): ISO from CTD PMID:15114530
- Ndufaf8 (NADH:ubiquinone oxidoreductase complex assembly factor 8): ISO from ClinVar PMID:25741868
- mt-Nd6 (NADH dehydrogenase 6, mitochondrial): ISO from ClinVar PMID:25741868
- Nmnat1 (nicotinamide nucleotide adenylyltransferase 1): ISO from ClinVar PMID:20301475
- Tbck (TBC1 domain containing kinase): ISO from ClinVar PMID:16199547
- Efemp1 (epidermal growth factor-containing fibulin-like extracellular matrix protein 1): ISO from ClinVar PMID:25741868
- Lca5 (Leber congenital amaurosis 5 (human)): ISO from CTD PMID:17546029
- Vegfa (vascular endothelial growth factor A): IMP PMID:23093773
- Pex6 (peroxisomal biogenesis factor 6): ISO from ClinVar PMID:15542397
- Cep290 (centrosomal protein 290): ISO from ClinVar PMID:16909394
- Wfs1 (wolframin ER transmembrane glycoprotein): ISO from ClinVar PMID:11244483
- Vsx2 (visual system homeobox 2): susceptibility, ISO PMID:10932181
- Aqp4 (aquaporin 4): ISO PMID:17702782
- Alms1 (ALMS1, centrosome and basal body associated): ISO from ClinVar PMID:17594715
- Rho (rhodopsin): ISO from ClinVar PMID:10967073
- Gja8 (gap junction protein, alpha 8): ISO from ClinVar PMID:23832966
- Aipl1 (aryl hydrocarbon receptor-interacting protein-like 1): susceptibility, ISO PMID:10873396
- Rpe65 (retinal pigment epithelium 65): ISO from CTD PMID:16150724
- Slc35a2 (solute carrier family 35 (UDP-galactose transporter), member A2): ISO from ClinVar
- Taf1 (TATA-box binding protein associated factor 1): ISO from ClinVar
- Lrba (LPS-responsive beige-like anchor): ISO from ClinVar PMID:25741868

Further genes annotated to more specific terms (66):
- Gm17455 (predicted gene, 17455)
- Hcn1 (hyperpolarization activated cyclic nucleotide gated potassium channel 1)
- Diaph1 (diaphanous related formin 1)
- Cacna1f (calcium channel, voltage-dependent, alpha 1F subunit)
- Ndp (Norrie disease (pseudoglioma) (human))
- Nbas (neuroblastoma amplified sequence)
- Mmp1b (matrix metallopeptidase 1b (interstitial collagenase))
- Cib2 (calcium and integrin binding family member 2)
- Opn1sw (opsin 1 (cone pigments), short-wave-sensitive (color blindness, tritan))
- Pcdh15 (protocadherin 15)
- Cep250 (centrosomal protein 250)
- Whrn (whirlin)
- Otoa (otoancorin)
- Ccdc40 (coiled-coil domain containing 40)
- Tspan12 (tetraspanin 12)
- Hdac6 (histone deacetylase 6)
- Ush1c (USH1 protein network component harmonin)
- Prps1 (phosphoribosyl pyrophosphate synthetase 1)
- Pdzd7 (PDZ domain containing 7)
- Col4a4 (collagen, type IV, alpha 4)
- Ryr1 (ryanodine receptor 1, skeletal muscle)
- Dgkq (diacylglycerol kinase, theta)
- Pitx2 (paired-like homeodomain transcription factor 2)
- Prph2 (peripherin 2)
- Kif11 (kinesin family member 11)
- Prom1 (prominin 1)
- Gnat2 (G protein subunit alpha transducin 2)
- Arsg (arylsulfatase G)
- Cdk13 (cyclin dependent kinase 13)
- Arnt2 (aryl hydrocarbon receptor nuclear translocator 2)
- Espn (espin)
- Ppp1r15a (protein phosphatase 1, regulatory subunit 15A)
- Cabp4 (calcium binding protein 4)
- Ctbp1 (C-terminal binding protein 1)
- Tafazzin (tafazzin, phospholipid-lysophospholipid transacylase)
- Ush1g (USH1 protein network component sans)
- mt-Nd3 (NADH dehydrogenase 3, mitochondrial)
- mt-Nd1 (NADH dehydrogenase 1, mitochondrial)
- Slc4a7 (solute carrier family 4, sodium bicarbonate cotransporter, member 7)
- Zfhx4 (zinc finger homeodomain 4)
- Adgrv1 (adhesion G protein-coupled receptor V1)
- Atf6 (activating transcription factor 6)
- Pde6c (phosphodiesterase 6C, cGMP specific, cone, alpha prime)
- mt-Ts2 (tRNA serine 2, mitochondrial)
- Cisd2 (CDGSH iron sulfur domain 2)
- Ush2a (usherin)
- Cdh23 (cadherin related 23 (otocadherin))
- Atp6v1b1 (ATPase, H+ transporting, lysosomal V1 subunit B1)
- Pus7 (pseudouridylate synthase 7)
- Psap (prosaposin)
- Cnga3 (cyclic nucleotide gated channel alpha 3)
- Hars1 (histidyl-tRNA synthetase 1)
- Myo7a (myosin VIIA)
- Tanc2 (tetratricopeptide repeat, ankyrin repeat and coiled-coil containing 2)
- Fzd4 (frizzled class receptor 4)
- Cngb3 (cyclic nucleotide gated channel beta 3)
- Fgfrl1 (fibroblast growth factor receptor-like 1)
- Crx (cone-rod homeobox)
- Clrn1 (clarin 1)
- 2700049A03Rik (RIKEN cDNA 2700049A03 gene)
- Opn1mw (opsin 1 (cone pigments), medium-wave-sensitive (color blindness, deutan))
- Bdnf (brain derived neurotrophic factor)
- Pde6h (phosphodiesterase 6H, cGMP-specific, cone, gamma)
- Mmp1a (matrix metallopeptidase 1a (interstitial collagenase))
- Cnksr1 (connector enhancer of kinase suppressor of Ras 1)
- Timm8a1 (translocase of inner mitochondrial membrane 8A1)
